microRNA set: postsynaptic membrane organization (GO:0001941)
Species: Homo sapiens
Database: miEAA, GO Annotations indirect mature

microRNAs (23):
hsa-miR-1182 hsa-miR-1228-3p hsa-miR-1303 hsa-miR-1304-3p hsa-miR-3149 hsa-miR-3663-5p hsa-miR-4423-5p hsa-miR-4524a-3p hsa-miR-4524b-3p hsa-miR-4701-5p hsa-miR-4735-5p hsa-miR-4775 hsa-miR-4781-3p hsa-miR-4794 hsa-miR-590-3p hsa-miR-6131 hsa-miR-6501-5p hsa-miR-664a-5p hsa-miR-6765-3p hsa-miR-6843-3p hsa-miR-6848-3p hsa-miR-744-3p hsa-miR-98-5p
